# WNK3

Organism: Homo sapiens
Source: Harmonizome dataset KEA Substrates of Kinases
Set type: kinase
Association: substrate-kinase associations from low-throughput or high-throughput phosphoproteomics data
Measurement: association by data aggregation

WNK lysine deficient protein kinase 3. This gene encodes a protein belonging to the 'with no lysine' family of serine-threonine protein kinases. These family members lack the catalytic lysine in subdomain II, and instead have a conserved lysine in subdomain I. This family member functions as a positive regulator of the transcellular Ca2+ transport pathway, and it plays a role in the increase of cell survival in a caspase-3-dependent pathway. Alternative splicing results in multiple transcript variants. [provided by RefSeq, May 2010] (NCBI Entrez Gene Database, 65267)

Genes (1):
WNK3

Link: http://www.ncbi.nlm.nih.gov/gene/65267
